Organism: Homo sapiens
Source: Enrichr library PFOCR Pathways 2023
Set type: genes read from a pathway figure of a published paper
Resource: https://pfocr.wikipathways.org/

Genes (11):
- ACACA (acetyl-CoA carboxylase alpha)
- AKT1 (AKT serine/threonine kinase 1)
- FABP4 (fatty acid binding protein 4)
- FASN (fatty acid synthase)
- GRB2 (growth factor receptor bound protein 2)
- MTOR (mechanistic target of rapamycin kinase)
- PC (pyruvate carboxylase)
- PCX
- RICTOR (RPTOR independent companion of MTOR complex 2)
- TG (thyroglobulin)
- TYR (tyrosinase)

Set: PMC5674068 F10
Study: PMC5674068
